# TG(24:1(15Z)/18:3(6Z,9Z,12Z)/20:3n6)

Organism: Homo sapiens
Source: Harmonizome dataset HMDB Metabolites of Enzymes
Set type: metabolite
Association: protein-metabolite associations by manual literature curation
Measurement: association by literature curation

Genes (34):
- APOA1 (apolipoprotein A1)
- APOA4 (apolipoprotein A4)
- APOA5 (apolipoprotein A5)
- APOB (apolipoprotein B)
- APOC3 (apolipoprotein C3)
- APOE (apolipoprotein E)
- CD36 (CD36 molecule (CD36 blood group))
- CEL (carboxyl ester lipase)
- CES1 (carboxylesterase 1)
- CETP (cholesteryl ester transfer protein)
- CPT1A (carnitine palmitoyltransferase 1A)
- CPT1B (carnitine palmitoyltransferase 1B)
- CPT2 (carnitine palmitoyltransferase 2)
- DGAT1 (diacylglycerol O-acyltransferase 1)
- DGAT2 (diacylglycerol O-acyltransferase 2)
- LIPA (lipase A, lysosomal acid type)
- LIPC (lipase C, hepatic type)
- LIPE (lipase E, hormone sensitive type)
- LIPF (lipase F, gastric type)
- LIPG (lipase G, endothelial type)
- LPL (lipoprotein lipase)
- MGLL (monoglyceride lipase)
- MOGAT1 (monoacylglycerol O-acyltransferase 1)
- MOGAT2 (monoacylglycerol O-acyltransferase 2)
- MOGAT3 (monoacylglycerol O-acyltransferase 3)
- MTTP (microsomal triglyceride transfer protein)
- P4HB (prolyl 4-hydroxylase subunit beta)
- PLB1 (phospholipase B1)
- PNLIP (pancreatic lipase)
- PNLIPRP1 (pancreatic lipase related protein 1)
- PNLIPRP2 (pancreatic lipase related protein 2 (gene/pseudogene))
- PNPLA3 (patatin like domain 3, 1-acylglycerol-3-phosphate O-acyltransferase)
- PNPLA4 (patatin like domain 4, phospholipase and triacylglycerol lipase)
- SLC27A1 (solute carrier family 27 member 1)

Link: http://www.hmdb.ca/metabolites/HMDB52177
